GO term: mesonephric epithelium development
Species: Gallus gallus
Database: Gene Ontology annotations
Description: The process whose specific outcome is the progression of an epithelium in the mesonephros over time, from its formation to the mature structure. An epithelium is a tissue that covers the internal or external surfaces of an anatomical structure.
Identifier: GO:0072163
Parent terms: is a kidney epithelium development; part of mesonephros development
Child terms with annotated genes: mesonephric tubule development (31)
Aspect: biological process
Evidence codes: ISS sequence or structural similarity

Genes annotated directly (1):
- FGF1 (fibroblast growth factor 1): involved in, ISS

Further genes annotated to more specific terms (30):
- SOX9 (SRY-box 9)
- GREM1 (gremlin 1, DAN family BMP antagonist)
- BMP4 (bone morphogenetic protein 4)
- PKD1 (polycystin 1, transient receptor potential channel interacting)
- PAX2 (paired box 2)
- GDNF (glial cell derived neurotrophic factor)
- TCF21 (transcription factor 21)
- FOXJ1 (forkhead box J1)
- LHX1 (LIM homeobox 1)
- SMAD5 (SMAD family member 5)
- BMP2 (bone morphogenetic protein 2)
- SIM1 (SIM bHLH transcription factor 1)
- BMP7 (bone morphogenetic protein 7)
- TMEM59L (transmembrane protein 59 like)
- HS3ST3A1 (heparan sulfate-glucosamine 3-sulfotransferase 3B1)
- GATA3 (GATA binding protein 3)
- SLIT2 (slit guidance ligand 2)
- SFRP1 (secreted frizzled related protein 1)
- KIF26B (kinesin family member 26B)
- OSR1 (odd-skipped related transciption factor 1)
- LMX1B (LIM homeobox transcription factor 1 beta)
- WNT11 (Wnt family member 11)
- HES1 (hes family bHLH transcription factor 1)
- CER1 (cerberus 1, DAN family BMP antagonist)
- SMAD6 (SMAD family member 6)
- GPC3 (glypican 3)
- WT1 (Wilms tumor 1)
- ARG2 (arginase 2)
- NOG (noggin)
- EPCAM (epithelial cell adhesion molecule)
